mitochondrial transcription
Macaca mulatta, Gene Ontology annotations

The synthesis of RNA from a mitochondrial DNA template, usually by a specific mitochondrial RNA polymerase.

Identifier: GO:0006390
Synonyms: transcription from mitochondrial promoter
Parent terms: is a mitochondrial RNA metabolic process; is a DNA-templated transcription; part of mitochondrial gene expression
Child terms with annotated genes: transcription initiation at mitochondrial promoter (4); transcription elongation by mitochondrial RNA polymerase (1); termination of mitochondrial transcription (2)
Aspect: biological process
Evidence codes: IBA biological aspect of ancestor; IEA electronic annotation

Genes annotated directly (1):
- POLRMT (RNA polymerase mitochondrial): involved in, IBA; IEA

Genes annotated directly: involved in, IEA (4):
- FOXO3 (forkhead box O3)
- TFAM (transcription factor A, mitochondrial)
- TFB2M (transcription factor B2, mitochondrial)
- TWNK (twinkle mtDNA helicase)

Further genes annotated to more specific terms (4):
- MTERF1 (mitochondrial transcription termination factor 1)
- MTERF2 (mitochondrial transcription termination factor 2)
- TEFM (transcription elongation factor, mitochondrial)
- TFB1M (transcription factor B1, mitochondrial)
